Progenitor cells, Thymus
Homo sapiens, singleCellBase

Subtypes: Early thymic progenitors; Embryonic ETP; Fetal ETP1; Fetal ETP2
Papers: Single-Cell RNA Sequencing Resolves Spatiotemporal Development of Pre-thymic Lymphoid Progenitors and Thymus Organogenesis in Human Embryos
Tissue: Thymus

Markers, PMID 31604687 (1):
XK

Markers, PMID 31604687 (5):
CD34, TRDC, RUNX3, SPINK2, IGLL1

Markers, PMID 31604687 (5):
- CD34 (CD34 molecule)
- IGLL2P (immunoglobulin lambda like polypeptide 2, pseudogene)
- RUNX3 (RUNX family transcription factor 3)
- SPINK2 (serine peptidase inhibitor Kazal type 2)
- TRDC (T cell receptor delta constant)

Markers, PMID 31604687 (9):
- BCL11B (BCL11 transcription factor B)
- CD1B (CD1b molecule)
- CD3E (CD3 epsilon subunit of T-cell receptor complex)
- CD3G (CD3 gamma subunit of T-cell receptor complex)
- CD8B (CD8 subunit beta)
- PTCRA (pre T cell antigen receptor alpha)
- RAG1 (recombination activating 1)
- RAG2 (recombination activating 2)
- TCF7 (transcription factor 7)
